# nuclear ubiquitin ligase complex

Organism: Homo sapiens
Source: Harmonizome dataset COMPARTMENTS Curated Protein Localization Evidence Scores
Set type: cellular component
Association: protein-cellular component associations by integrating evidence from manual literature curation
Measurement: association by literature curation

A ubiquitin ligase complex found in the nucleus. (Gene Ontology, GO_0000152)

Genes (35):
ANAPC1, CDC23, ANAPC13, BRCA1, UBE2C, UBE2S, BABAM2, CDC16, BRCC3, CUL7, ANAPC15, ANAPC16, ANAPC11, RBX1, CDC26, CDC27, ANAPC2, ANAPC5, ANAPC4, ANAPC7, ANAPC10, BARD1, BUB1B, PCGF6, PHC2,
RNF2, RING1, BMI1, PHC3, CBX8, PCGF2, CBX2, PHC1, CBX4, CBX7
